# pharyngeal arch 2

Organism: Danio rerio
Source: ZFIN single-gene phenotypes, by affected structure or process
Aspect: zebrafish anatomy
Further genes annotated only to more specific terms: 371

The second pharyngeal arch, also known as the hyoid arch, forms jaw support structures.  Anteriorly positioned cranial neural crest cells, which align with rhombomeres 4/5, contribute to the hyoid arch structures including the ceratohyal and hyosymplectic cartilages.

Genes whose perturbation gives this phenotype (52):
- acsl4b (acyl-CoA synthetase long chain family member 4b): (cartilage tissue malformed) y1Tg + MO1-acsl4b ZDB-PUB-180929-4; (cartilage tissue malformed) ba2Tg + MO1-acsl4b ZDB-PUB-180929-4
- chd7 (chromodomain helicase DNA binding protein 7): (decreased amount) chd7<ck004a/ck004a> ZDB-PUB-180122-2
- cnbpa (CCHC-type zinc finger, nucleic acid binding protein a): (decreased size) WT + MO1-cnbpa ZDB-PUB-111027-14; (decreased size) WT + MO2-cnbpa ZDB-PUB-111027-14
- coro1ca (coronin 1Ca): (morphology) hu5910Tg + MO1-coro1ca ZDB-PUB-140731-3
- cpsf4 (cleavage and polyadenylation specific factor 4): (malformed) cpsf4<hi1Tg/hi1Tg> ZDB-PUB-961219-19
- dio3b (iodothyronine deiodinase 3b): (increased amount) WT + MO1-dio3b ZDB-PUB-121205-29
- dlx5a (distal-less homeobox 5a): (increased distribution) dlx5a<j1073aGt/j1073aGt> ZDB-PUB-191204-12
- dmrt2b (doublesex and mab-3 related transcription factor 2b): (neural crest cell shape) ioz22Tg + MO3-dmrt2b ZDB-PUB-181021-1; (cell decreased amount) ba2Tg + MO3-dmrt2b ZDB-PUB-181021-1; (decreased amount) y1Tg + MO3-dmrt2b ZDB-PUB-181021-1; 1 more
- ece1 (endothelin converting enzyme 1): (decreased distribution) WT + MO1-ece1 + MO4-tp53 ZDB-PUB-170122-1
- edn1 (endothelin 1): (ventral region physical object quality) edn1<tf216b/tf216b> ZDB-PUB-000824-27; (mesenchymal cell physical object quality) edn1<tf216b/tf216b> ZDB-PUB-000824-27; (increased distribution) edn1<tf216b/tf216b> (TU) ZDB-PUB-180124-2; 19 more
- ep300a (EP300 lysine acetyltransferase a): (decreased size) gib1002Tg + MO4-ep300a ZDB-PUB-180208-2
- ep300b (EP300 lysine acetyltransferase b): (decreased size) gib1002Tg + MO3-ep300b ZDB-PUB-180208-2
- fgfr3 (fibroblast growth factor receptor 3): (morphology) fgfr3<zf3389/zf3389> (AB) ZDB-PUB-200710-20; (asymmetrical) fgfr3<zf3389/zf3389> (AB) ZDB-PUB-200710-20; (drooping) fgfr3<zf3389/zf3389> (AB) ZDB-PUB-200710-20; 3 more
- fn1a (fibronectin 1a): (morphology) fn1a<tl43c/tl43c>; ha01Tg; vu234Tg (AB/TU) ZDB-PUB-220623-10; (disorganized) fn1a<tl43c/tl43c>; ha01Tg; vu234Tg (AB/TU) ZDB-PUB-220623-10
- fosab (Fos proto-oncogene, AP-1 transcription factor subunit b): (morphology) ba2Tg + CRISPR1-fosab + CRISPR2-fosab ZDB-PUB-230904-62; (morphology) ba2Tg + MO2-fosab ZDB-PUB-230904-62
- foxc1a (forkhead box C1a): (ossification decreased process quality) foxc1a<ua1017/ua1017> (AB) ZDB-PUB-220728-10; (cartilage development decreased occurrence) foxc1a<el543/el543> ZDB-PUB-180520-1
- foxd3 (forkhead box D3): (disorganized) foxd3<zdf10/zdf10> ZDB-PUB-090518-13
- foxl1 (forkhead box L1): (ossification decreased process quality) foxl1<nfl1/nfl1> (AB) ZDB-PUB-220728-10
- grem2b (gremlin 2, DAN family BMP antagonist b): (malformed) WT + MO1-grem2b ZDB-PUB-111114-10
- hdac1 (histone deacetylase 1): (malformed) hdac1<b382/b382> ZDB-PUB-130610-66
- hmgcrb (3-hydroxy-3-methylglutaryl-CoA reductase b): (decreased amount) hmgcrb<s617/+> ZDB-PUB-160805-4; (decreased amount) hmgcrb<s617/s617> ZDB-PUB-160805-4
- htt (huntingtin): (decreased size) AB + MO1-htt ZDB-PUB-090217-4; (mislocalised ventrally) AB + MO1-htt ZDB-PUB-090217-4; (decreased size) AB + MO1-htt ZDB-PUB-090526-19; 1 more
- ip6k2a (inositol hexakisphosphate kinase 2a): (decreased length) WT + MO3-ip6k2a ZDB-PUB-101101-11
- jag1b (jagged canonical Notch ligand 1b): (dorsal region mislocalised) jag1b<b1105/b1105> ZDB-PUB-221230-3; (increased distribution) jag1b<b1105/b1105> ZDB-PUB-221230-3; (absent) jag1b<b1105/b1105> ZDB-PUB-180520-1; 3 more
- kat6a (lysine acetyltransferase 6A): (joint absent) kat6a<b719/b719> ZDB-PUB-151112-6; (physical object quality) kat6a<b719/b719> (AB) ZDB-PUB-040510-4
- mab21l2 (mab-21-like 2): (ceratohyal cartilage malformed) mab21l2<mw702/mw702> ZDB-PUB-150227-5; (ceratohyal cartilage malformed) mab21l2<mw701/mw701> ZDB-PUB-150227-5
- mars1 (methionyl-tRNA synthetase 1): (hypoplastic) mars1<hi4134Tg/hi4134Tg> ZDB-PUB-131121-26
- mef2ca (myocyte enhancer factor 2ca): (increased distribution) mef2ca<b1086/b1086> ZDB-PUB-191204-12
- mir27a (microRNA 27a): (decreased distribution) AB + MO2-mir27a ZDB-PUB-170621-12; (decreased amount) AB + MO2-mir27a ZDB-PUB-170621-12
- mynn (myoneurin): (apoptotic process increased process quality) mynn<ioz054Gt/ioz054Gt> ZDB-PUB-220622-19
- nkx2-5 (NK2 homeobox 5): (absent) WT + MO2-nkx2.5 ZDB-PUB-170122-1; (decreased distribution) WT + MO2-nkx2.5 ZDB-PUB-170122-1
- nucleolin (nucleolin multifunctional protein): (decreased distribution) ncl<hi2078Tg/hi2078Tg> (AB/TU) ZDB-PUB-220629-7
- nup107 (nucleoporin 107): (chondrocyte decreased amount) nup107<tsu068Gt/tsu068Gt> (AB) ZDB-PUB-120927-15; (chondroblast decreased amount) nup107<tsu068Gt/tsu068Gt> (AB) ZDB-PUB-120927-15
- nup62l (nucleoporin 62 like): (ventral region decreased amount) nup62l<zf3224/zf3224> (AB) ZDB-PUB-190908-1; (decreased amount) nup62l<zf3224/zf3224> (AB) ZDB-PUB-190908-1
- nup88 (nucleoporin 88): (morphology) nup88<sa2206/sa2206> (AB) ZDB-PUB-181215-9
- p2rx3a (purinergic receptor P2X, ligand-gated ion channel, 3a): (morphology) y1Tg + MO1-p2rx3a ZDB-PUB-090622-4
- phf8 (PHD finger protein 8): (inverted) WT + MO1-phf8 ZDB-PUB-100719-42
- polr1c (RNA polymerase I and III subunit C): (cell population proliferation decreased occurrence) polr1c<hi1124Tg/hi1124Tg> ZDB-PUB-160725-1; (decreased size) polr1c<hi1124Tg/hi1124Tg>; y1Tg ZDB-PUB-160725-1
- polr1d (RNA polymerase I and III subunit D): (cell population proliferation decreased occurrence) polr1d<hi2393Tg/hi2393Tg> ZDB-PUB-160725-1; (decreased size) polr1d<hi2393Tg/hi2393Tg>; y1Tg ZDB-PUB-160725-1
- psmb1 (proteasome 20S subunit beta 1): (morphology) psmb1<hi2939Tg/hi2939Tg>; zf393Tg ZDB-PUB-240823-2
- ptpn11a (protein tyrosine phosphatase non-receptor type 11a): (displaced) WT + MO4-ptpn11a ZDB-PUB-100525-19; (structure) WT + MO4-ptpn11a ZDB-PUB-100525-19; (structure) WT + MO3-ptpn11a ZDB-PUB-100525-19; 1 more
- rcc2 (regulator of chromosome condensation 2): (morphology) hu5910Tg + MO1-rcc2 ZDB-PUB-140731-3; (morphology) y1Tg + MO1-rcc2 ZDB-PUB-140731-3
- sec61a1a (SEC61 translocon subunit alpha 1a): (decreased size) sec61a1a<hi1058Tg/hi1058Tg> ZDB-PUB-040708-1
- smad5 (SMAD family member 5): (fused with pharyngeal arch 3) smad5<b1100/b1100>; y1Tg ZDB-PUB-140429-9
- tbx1 (T-box transcription factor 1): (absent) tbx1<tu285/tu285>; fb7Tg ZDB-PUB-180802-10; (neural crest cell absent) AB + MO2-tbx1 ZDB-PUB-100614-24; (neural crest cell decreased amount) AB + MO2-tbx1 ZDB-PUB-100614-24; 1 more
- tbx2a (T-box transcription factor 2a): (malformed) sqet331BEt + MO4-tbx2a ZDB-PUB-131119-6; (malformed) WT + MO4-tbx2a + MO4-tp53 ZDB-PUB-131119-6
- tfap2a (transcription factor AP-2 alpha): (disorganized) tfap2a<ts213/ts213> ZDB-PUB-090518-13
- thraa (thyroid hormone receptor alpha a): (decreased amount) WT + MO2-thraa ZDB-PUB-121205-29
- vwa1 (von Willebrand factor A domain containing 1): (hypoplastic) WT + MO1-vwa1 + MO4-tp53 ZDB-PUB-201006-3
- wdr82 (WD repeat domain 82): (decreased size) wdr82<hi2914Tg/hi2914Tg> ZDB-PUB-040708-1
- zic2a (zic family member 2 (odd-paired homolog, Drosophila), a): (malformed) WT + MO3-zic2a ZDB-PUB-130610-54; (decreased size) WT + MO3-zic2a ZDB-PUB-130610-54
- zic2b (zic family member 2 (odd-paired homolog, Drosophila) b): (shortened) WT + MO2-zic2b ZDB-PUB-130610-54

Identifier: ZFA:0001611
Synonyms: hyoid arch; visceral arch 2
Parent terms: is a pharyngeal arch
Child terms with annotated genes: hyoid muscle (23); pharyngeal arch 2 skeleton (397)
